Organism: Drosophila melanogaster
Source: Gene Ontology annotations
Aspect: biological process
Evidence codes: IBA biological aspect of ancestor; IEA electronic annotation; ISS sequence or structural similarity

Genes annotated directly (2):
- CG6951 (uncharacterized protein): involved in, IBA
- Ts (Thymidylate synthase): involved in, IEA; ISS; IBA

GO term: dTMP biosynthetic process
The chemical reactions and pathways resulting in the formation of dTMP, deoxyribosylthymine monophosphate (2'-deoxyribosylthymine 5'-phosphate).
Identifier: GO:0006231
Synonyms: dTMP anabolism; dTMP biosynthesis; dTMP formation; dTMP synthesis
Parent terms: is a pyrimidine deoxyribonucleoside monophosphate biosynthetic process; is a pyrimidine deoxyribonucleotide biosynthetic process; is a dTMP metabolic process
